ZNF341 (Homo sapiens): relations recorded in curated interaction databases

ZNF341 interacts with ALDH1B1 (IntAct/BioGRID) [PMID 30021884]; ARNT2 (IntAct/BioGRID) [PMID 24722188]; C11orf68 (IntAct/BioGRID) [PMID 32296183]; CCT7 (IntAct) [PMID 32814053]; CENPP (IntAct/BioGRID) [PMID 25416956]; CSTF2 (IntAct/BioGRID) [PMID 25416956]; EMD (IntAct/BioGRID) [PMID 32296183]; ERN1 (IntAct) [PMID 32814053]; FKBP1A (IntAct) [PMID 32814053]; GRB2 (IntAct/BioGRID) [PMID 32296183]; H1-4 (IntAct/BioGRID) [PMID 30021884]; H1-5 (IntAct/BioGRID) [PMID 30021884]; HSPA2 (IntAct) [PMID 32814053]; KLHL38 (IntAct/BioGRID) [PMID 25416956]; MAGEB4 (IntAct/BioGRID) [PMID 25416956]; NCK2 (IntAct/BioGRID) [PMID 32296183]; NOTCH2 (BioGRID) [PMID 33961781]; NTAQ1 (IntAct/BioGRID) [PMID 25416956]; PRMT2 (BioGRID) [PMID 26871637]; PRPF40A (BIND/HPRD) [PMID 15231748]; PTK6 (IntAct/BioGRID) [PMID 32296183]; SARS1 (IntAct) [PMID 32814053]; SMARCC2 (IntAct/BioGRID) [PMID 30021884]; TOP3B (BioGRID) [PMID 35748872]; ZDHHC17 (IntAct/BioGRID) [PMID 24705354].